Organism: Homo sapiens
Source: ChEA3 tissue library, skin
Content: genes co-expressed with the factor in samples of this tissue

Co-expressed genes (300):
TIAM1, TET2, PIK3C2B, ABLIM1, TET3, PPM1L, DAAM1, ATF7IP, AFF1, DDI2, UBN2, EMP2, MRTFB, SH3RF2, RELCH, ZNF652, RREB1, ARAP2, DSC3, FOXN3, FGFR2, RORA, DOCK9, NCOA2, GRHL2,
SEMA4D, MED13, PNRC1, ELK4, MAP3K1, ATXN7, CNOT6L, BCL11B, GAB1, KDM7A, LRRC8B, TRIM33, PDZD2, KLF8, ATAD2B, CLIP1, CCDC6, ARID1B, EXPH5, KIAA1671, MFSD6, DLG2, FHIP1A, DSG1, NFIB,
HLF, VAV3, HOOK3, GATA3, POU2F3, ITM2B, MPP7, ANK3, PCF11, PLEKHA1, PRKCH, CSF2RB, KAT6A, ZC3H6, HOMER2, ETV3, RASSF5, TPRG1, LY75, MAF, SDR42E1, PCGF3, DDX17, FAM135A, EXOC6B,
CXADR, GPBP1L1, NEBL, RASGRP1, RMND5A, HIPK3, BCL11A, MUC15, GAN, REL, DICER1, TC2N, KLF3, RBM33, SMG1, ASXL2, ARHGAP32, PTPN3, GIMAP7, XCR1, CCDC88C, TTC39B, WNK1, SMARCA2, MBNL3,
MAST4, SLC16A10, PERP, NHLRC2, ATG2B, EMB, PLXDC2, TENM1, GRIP1, AUTS2, HIPK1, SESN3, BRAF, OTUD7A, KMT2E, TAF1, FOXO1, HLA-DQA1, GAREM1, DENND11, ZBTB7C, MAFB, PTGER3, STRN, TANC1,
HIVEP3, BAZ2B, AQP3, BCL2, RIC3, JMY, TNRC6B, KDM2A, RPRD2, RALGAPA2, RABGAP1L, AFTPH, P2RY1, MAP3K2, MARCHF1, EP300, PER3, CCSER2, ARL5A, P2RY14, LNPEP, BRWD3, ATP6V1C2, PGAP1, VPS36,
MBTD1, PLEKHG1, BRWD1, UBE4B, CERS3, PLD1, DSC1, NCCRP1, ALDH3A2, MYCBP2, EGLN3, PRDM2, CTNND1, ANKRD12, BPIFC, PPP1R13B, NOVA1, ELOVL7, BCL6, HEATR5B, FBXW7, LRATD1, SH3BP2, TTC22, CXCL14,
NECTIN4, NMNAT3, ZNF711, SYNE2, FCER1A, RC3H1, YPEL2, NIPAL1, RALGAPA1, CFLAR, TJP1, PPP4R3B, C1orf21, ALDH2, BTAF1, CHP2, HOOK1, NEURL1B, EGR3, ZNRF2, RAPGEF4, ANKHD1, PUM2, NFIA, LDLRAD4,
PARM1, RNASE6, ROBO1, AFDN, CASP14, ARFGEF1, VPS13D, LGALSL, EPPK1, GRHL1, ARHGEF12, ATP11B, SPOPL, SELENOP, PRRC2C, NCOA1, SPTLC3, CLEC2A, MEF2A, CHD7, SLC28A3, RNF144B, GCSAM, LRBA, P2RY13,
SPRY1, EFCAB14, RFX7, SH3D19, MAL2, KIAA1217, RAPGEF5, EIF4E3, POF1B, UNC93A, SHTN1, NIPAL2, PPARGC1B, CASZ1, CYRIA, SACK1C, NCOA3, TNFRSF19, ZNF750, LRP4, PRKCB, TSHZ2, AADACL2, EMCN, ABCA12,
FOSL2, PRRG4, DAPL1, SACK1B, CELSR2, IL20RA, PIK3C2G, KLF5, GIMAP4, ZC3H11A, WDFY3, DSP, HAL, RESF1, NAB1, TMEM65, C21orf91, INTS6L, AXIN2, VANGL2, HECTD4, CDC42SE2, PANK3, GSDMA, DYRK1A,
BRD10, MS4A6A, CLEC5A, N4BP2L1, LTB4R, GUCY2C, ATP7A, PALMD, XRN1, IDE, KMT2C, CENPP, EPS15, SLC15A1, DOCK8, MPZL3, PLA2G4D, LONRF1, CD47, CDK13, YTHDC2, GIMAP8, WDR26, MED14, NPNT

Transcription factor: NFATC3 (nuclear factor of activated T cells 3)
